immunodeficiency 55
Homo sapiens, Alliance of Genome Resources disease annotations

A combined immunodeficiency characterized by intrauterine growth retardation and a defect in DNA replication causing impaired immune cell differentiation in the bone marrow resulting in natural killer cell deficiency and chronic neutropenia that has material basis in homozygous or compound heterozygous mutation in the GINS1 gene on chromosome 20p11.21.

Identifier: DOID:0111993
Synonyms: combined immunodeficiency due to GINS1 deficiency; IMD55
Parent terms: is a autosomal recessive disease; is a combined immunodeficiency
Evidence codes: IAGP association of genotype and phenotype

Associated genes (1):
- GINS1 (GINS complex subunit 1): implicated, IAGP
